ROR2 (Homo sapiens): relations recorded in curated interaction databases

ROR2 interacts with ACBD3 (IntAct/BioGRID) [PMID 35384245]; ACTMAP (IntAct/BioGRID) [PMID 32296183]; ACVR2B (BioGRID) [PMID 33961781]; ADAM30 (BioGRID) [PMID 33961781]; AFDN (BioGRID) [PMID 34079125]; ALDH3A2 (IntAct/BioGRID) [PMID 35384245]; ALG13 (IntAct/BioGRID) [PMID 32296183]; ARCN1 (IntAct/BioGRID) [PMID 35384245]; ARF6 (BioGRID) [PMID 34079125]; ARHGAP32 (IntAct/BioGRID) [PMID 35384245]; ARHGEF10 (IntAct/BioGRID) [PMID 35384245]; ARHGEF26 (IntAct/BioGRID) [PMID 35384245]; ARID5A (IntAct/BioGRID) [PMID 32296183]; ASIC1 (BioGRID) [PMID 33961781]; ASIC4 (BioGRID) [PMID 33961781]; ATE1 (IntAct/BioGRID) [PMID 35384245]; ATG16L1 (BioGRID) [PMID 37689310]; ATG9A (BioGRID) [PMID 34369648]; ATXN7L1 (BioGRID) [PMID 32296183]; B3GAT1 (BioGRID) [PMID 34079125]; B4GAT1 (BioGRID) [PMID 33961781]; BAIAP2 (IntAct/BioGRID) [PMID 35384245]; BAIAP2L1 (IntAct/BioGRID) [PMID 35384245]; BHLHE40 (IntAct/BioGRID) [PMID 32296183]; BRICD5 (BioGRID) [PMID 33961781].
ROR2 interacts with BTNL2 (BioGRID) [PMID 33961781]; C10orf55 (IntAct/BioGRID) [PMID 32296183]; C11orf52 (BioGRID) [PMID 34079125]; C1orf198 (IntAct/BioGRID) [PMID 35384245]; C1orf94 (IntAct/BioGRID) [PMID 25416956, 30886144, 32296183]; CALM1 (BioGRID) [PMID 35384245]; CALM2 (IntAct/BioGRID) [PMID 35384245]; CALM3 (BioGRID) [PMID 35384245]; CANX (IntAct/BioGRID) [PMID 35384245]; CAV1 (BioGRID) [PMID 34079125]; CCDC6 (BioGRID) [PMID 32062451]; CCNB1 (IntAct/BioGRID) [PMID 35384245]; CD1B (BioGRID) [PMID 33961781]; CD3E (BioGRID) [PMID 33961781]; CDC14A (IntAct/BioGRID) [PMID 28065597]; CDC25C (IntAct/BioGRID) [PMID 28065597]; CDC37 (IntAct/BioGRID) [PMID 35384245]; CDC42 (BioGRID) [PMID 31871319]; CDCA3 (IntAct/BioGRID) [PMID 35384245]; CDK1 (IntAct/BioGRID) [PMID 35384245]; CDK5RAP3 (IntAct/BioGRID) [PMID 35384245]; CDKAL1 (IntAct/BioGRID) [PMID 35384245]; CLCC1 (IntAct/BioGRID) [PMID 35384245]; CLEC4A (BioGRID) [PMID 33961781]; CLGN (IntAct/BioGRID) [PMID 35384245].
ROR2 interacts with COPB1 (IntAct/BioGRID) [PMID 35384245]; COPE (IntAct/BioGRID) [PMID 35384245]; CREM (IntAct/BioGRID) [PMID 32296183]; CRX (IntAct/BioGRID) [PMID 25416956, 31515488, 32296183]; CXADR (BioGRID) [PMID 34079125]; CYFIP2 (IntAct/BioGRID) [PMID 35384245]; DAB1 (BioGRID) [PMID 25416956]; DAZAP2 (IntAct/BioGRID) [PMID 18762249, 25416956, 32296183]; DDOST (IntAct/BioGRID) [PMID 35384245]; DDRGK1 (IntAct/BioGRID) [PMID 35384245]; DDX39A (BioGRID) [PMID 32393512]; DIP2A (IntAct/BioGRID) [PMID 35384245]; DIP2B (IntAct/BioGRID) [PMID 35384245]; DIRAS3 (BioGRID) [PMID 34079125]; DLG5 (IntAct/BioGRID) [PMID 35384245]; DNAJA1 (IntAct/BioGRID) [PMID 35384245]; DNAJB11 (IntAct/BioGRID) [PMID 35384245]; DNAJC10 (IntAct/BioGRID) [PMID 35384245]; DNAJC25 (BioGRID) [PMID 33957083]; DNAJC5 (BioGRID) [PMID 33957083]; DNAJC5B (BioGRID) [PMID 33957083]; DTNA (IntAct/BioGRID) [PMID 35384245]; DTX2 (BioGRID) [PMID 35198878]; DUSP1 (IntAct/BioGRID) [PMID 28065597]; DUSP10 (IntAct/BioGRID) [PMID 28065597].
ROR2 interacts with DUSP14 (IntAct/BioGRID) [PMID 28065597]; DUSP18 (IntAct/BioGRID) [PMID 28065597]; DUSP19 (IntAct/BioGRID) [PMID 28065597]; DUSP21 (IntAct/BioGRID) [PMID 28065597]; DUSP29 (IntAct/BioGRID) [PMID 28065597]; DUSP6 (IntAct/BioGRID) [PMID 28065597]; DVL1 (IntAct/BioGRID) [PMID 35384245]; EBAG9 (BioGRID) [PMID 34079125]; ECEL1 (BioGRID) [PMID 33961781]; ELSPBP1 (BioGRID) [PMID 33961781]; EMC1 (IntAct/BioGRID) [PMID 35384245]; EMD (IntAct/BioGRID) [PMID 35384245]; EPB41L4A (BioGRID) [PMID 34079125]; EPHA5 (IntAct/BioGRID) [PMID 35384245]; EPHA7 (IntAct/BioGRID) [PMID 35384245]; ERBB2 (BioGRID) [PMID 30898150]; ESYT1 (IntAct/BioGRID) [PMID 35384245]; EYA2 (IntAct/BioGRID) [PMID 28065597]; FAM131B (BioGRID) [PMID 35384245]; FAM168B (IntAct/BioGRID) [PMID 32296183]; FAM171A1 (IntAct/BioGRID) [PMID 35384245]; FAM171A2 (IntAct/BioGRID) [PMID 35384245]; FGFR4 (IntAct/BioGRID) [PMID 35384245]; FHL3 (IntAct/BioGRID) [PMID 35384245]; FLOT1 (BioGRID) [PMID 34079125].
ROR2 interacts with FLOT2 (IntAct/BioGRID) [PMID 35384245]; FNDC3A (IntAct/BioGRID) [PMID 35384245]; FOSB (IntAct/BioGRID) [PMID 32296183]; FZD2 (HPRD) [PMID 12839624]; FZD5 (HPRD) [PMID 12839624]; GAA (BioGRID) [PMID 33961781]; GJA1 (BioGRID) [PMID 34079125]; GJD3 (BioGRID) [PMID 34079125]; GOPC (IntAct/BioGRID) [PMID 35384245]; GORAB (IntAct/BioGRID) [PMID 35384245]; GORASP2 (IntAct/BioGRID) [PMID 35384245]; GRB2 (IntAct/BioGRID) [PMID 35384245]; GTPBP1 (IntAct/BioGRID) [PMID 35384245]; HIVEP1 (BioGRID) [PMID 32296183]; HLA-C (IntAct/BioGRID) [PMID 33961781, 35384245]; HLA-DQA1 (BioGRID) [PMID 33961781]; HLA-DRB1 (BioGRID) [PMID 33961781]; HLA-E (BioGRID) [PMID 33961781]; HLA-G (BioGRID) [PMID 33961781]; HMGA2 (IntAct/BioGRID) [PMID 35384245]; HNRNPL (BioGRID) [PMID 28611215]; HRAS (BioGRID) [PMID 30442766]; HSP90AA1 (BioGRID) [PMID 22939624]; HSP90AB1 (IntAct) [PMID 22939624]; HSPA1A (BioGRID) [PMID 35384245].
ROR2 interacts with HSPA1B (BioGRID) [PMID 35384245]; HSPA4L (IntAct/BioGRID) [PMID 35384245]; HSPA5 (IntAct/BioGRID) [PMID 35384245]; HSPA7 (BioGRID) [PMID 35384245]; HSPH1 (IntAct/BioGRID) [PMID 35384245]; IKBKG (IntAct/BioGRID) [PMID 20098747]; ILKAP (IntAct/BioGRID) [PMID 28065597]; ISX (IntAct/BioGRID) [PMID 32296183]; KCNJ2 (IntAct) [PMID 32541000]; KCNK3 (IntAct) [PMID 36012204]; KLK2 (BioGRID) [PMID 33961781]; KLRD1 (BioGRID) [PMID 33961781]; KRAS (BioGRID) [PMID 30442766, 34079125]; KRTAP19-7 (IntAct/BioGRID) [PMID 32296183]; KRTAP6-2 (IntAct/BioGRID) [PMID 32296183]; KRTAP7-1 (IntAct/BioGRID) [PMID 32296183]; LAMP2 (BioGRID) [PMID 34079125]; LAMP3 (BioGRID) [PMID 34079125]; LAMTOR1 (BioGRID) [PMID 34079125]; LCK (BioGRID) [PMID 34079125]; LEMD3 (IntAct/BioGRID) [PMID 35384245]; LHX6 (IntAct/BioGRID) [PMID 32296183]; LPP (IntAct/BioGRID) [PMID 35384245]; LRRC49 (IntAct/BioGRID) [PMID 35384245]; LSG1 (IntAct/BioGRID) [PMID 35384245].
ROR2 interacts with LSR (IntAct/BioGRID) [PMID 35384245]; LY86 (BioGRID) [PMID 33961781]; LYN (BioGRID) [PMID 34079125]; LYZL1 (BioGRID) [PMID 33961781]; MAGED1 (BioGRID/HPRD) [PMID 12754255]; MAGT1 (IntAct/BioGRID) [PMID 35384245]; MAP3K7 (IntAct/BioGRID) [PMID 18762249, 35384245]; MAP4K5 (IntAct/BioGRID) [PMID 35384245]; MARCKS (BioGRID) [PMID 34079125]; MARK2 (IntAct/BioGRID) [PMID 35384245]; MARK3 (IntAct/BioGRID) [PMID 35384245]; MB21D2 (IntAct/BioGRID) [PMID 35384245]; MDN1 (IntAct/BioGRID) [PMID 35384245]; MIA3 (IntAct/BioGRID) [PMID 35384245]; MOV10 (BioGRID) [PMID 22658674]; MSX2 (IntAct/BioGRID) [PMID 32296183, 35356984]; MTMR1 (IntAct/BioGRID) [PMID 28065597]; MTMR2 (IntAct/BioGRID) [PMID 28065597]; MTMR6 (IntAct/BioGRID) [PMID 28065597]; MTMR9 (IntAct/BioGRID) [PMID 28065597]; MYO1B (IntAct/BioGRID) [PMID 35384245]; NCK1 (IntAct/BioGRID) [PMID 35384245]; NCKAP1 (IntAct/BioGRID) [PMID 35384245]; NDUFA4 (IntAct/BioGRID) [PMID 35384245]; NIBAN2 (IntAct/BioGRID) [PMID 35384245].
ROR2 interacts with NISCH (IntAct/BioGRID) [PMID 35384245]; NOTCH2 (IntAct/BioGRID) [PMID 35384245]; NRAS (BioGRID) [PMID 30442766]; NSF (IntAct/BioGRID) [PMID 35384245]; NTRK1 (BioGRID) [PMID 25921289]; NUDT19 (IntAct/BioGRID) [PMID 35384245]; NUMB (IntAct/BioGRID) [PMID 35384245]; NUMBL (IntAct/BioGRID) [PMID 35384245]; NXF1 (BioGRID) [PMID 22658674]; OCLN (IntAct/BioGRID) [PMID 34079125, 35384245]; OCRL (IntAct/BioGRID) [PMID 35384245]; OGFOD3 (BioGRID) [PMID 33961781]; OTULINL (BioGRID) [PMID 31056421]; PANX1 (BioGRID) [PMID 34079125]; PARD3 (BioGRID) [PMID 34079125]; PCDHA8 (BioGRID) [PMID 33961781]; PCDHB3 (BioGRID) [PMID 33961781]; PCM1 (BioGRID) [PMID 32062451]; PDS5B (BioGRID) [PMID 31010829]; PEAK1 (IntAct/BioGRID) [PMID 35384245]; PFDN1 (IntAct/BioGRID) [PMID 35384245]; PGRMC2 (IntAct/BioGRID) [PMID 35384245]; PHACTR4 (IntAct/BioGRID) [PMID 35384245]; PICALM (IntAct/BioGRID) [PMID 35384245]; PIK3R1 (IntAct/BioGRID) [PMID 35384245].
ROR2 interacts with PIK3R3 (IntAct/BioGRID) [PMID 35384245]; PITX1 (IntAct/BioGRID) [PMID 32296183]; PKHD1 (BioGRID) [PMID 34079125]; PKP2 (IntAct/BioGRID) [PMID 35384245]; PLA2G10 (IntAct/BioGRID) [PMID 32296183]; PLEKHA1 (IntAct/BioGRID) [PMID 35384245]; POU2AF1 (IntAct/BioGRID) [PMID 32296183]; PPM1A (IntAct/BioGRID) [PMID 28065597]; PPM1B (IntAct/BioGRID) [PMID 28065597]; PPM1F (IntAct/BioGRID) [PMID 28065597]; PPP3CB (IntAct/BioGRID) [PMID 28065597]; PRKAB2 (IntAct/BioGRID) [PMID 32296183]; PRKACA (BioGRID) [PMID 33957083]; PRR20A (BioGRID) [PMID 25416956, 32296183]; PRR20B (BioGRID) [PMID 25416956, 32296183]; PRR20C (BioGRID) [PMID 25416956, 32296183]; PRR20D (IntAct/BioGRID) [PMID 25416956, 32296183]; PRR20E (BioGRID) [PMID 25416956, 32296183]; PRR23E (IntAct/BioGRID) [PMID 32296183]; PTCH1 (BioGRID) [PMID 33961781]; PTPN1 (IntAct/BioGRID) [PMID 35384245]; PTPN11 (IntAct/BioGRID) [PMID 28065597]; PTPN12 (IntAct/BioGRID) [PMID 28065597]; PTPN20 (BioGRID) [PMID 28065597]; PTPN6 (IntAct/BioGRID) [PMID 28065597].
ROR2 interacts with PTPN7 (IntAct/BioGRID) [PMID 28065597]; PTPRA (BioGRID) [PMID 32062451]; PTPRR (IntAct/BioGRID) [PMID 28065597]; RAB11A (BioGRID) [PMID 34079125]; RAB2A (BioGRID) [PMID 34079125]; RAB35 (BioGRID) [PMID 34079125]; RAB5A (BioGRID) [PMID 34079125]; RAB9A (BioGRID) [PMID 34079125]; RAC1 (BioGRID) [PMID 31871319]; RAC2 (BioGRID) [PMID 31871319]; RAC3 (BioGRID) [PMID 31871319]; RBPMS (BioGRID) [PMID 25416956]; RDX (IntAct/BioGRID) [PMID 35384245]; RET (BioGRID) [PMID 32062451]; RHBDF2 (BioGRID) [PMID 31177093]; RHOA (BioGRID) [PMID 31871319]; RHOB (BioGRID) [PMID 31871319, 34079125]; RHOC (BioGRID) [PMID 31871319]; RHOD (BioGRID) [PMID 31871319]; RHOF (BioGRID) [PMID 31871319]; RHOG (BioGRID) [PMID 31871319]; RHOH (BioGRID) [PMID 31871319]; RHOJ (BioGRID) [PMID 31871319]; RHOQ (BioGRID) [PMID 31871319]; RHOU (BioGRID) [PMID 31871319].
ROR2 interacts with RHOV (BioGRID) [PMID 31871319]; RND1 (BioGRID) [PMID 31871319]; RND2 (BioGRID) [PMID 31871319]; RND3 (BioGRID) [PMID 31871319]; RNF43 (BioGRID) [PMID 34702444]; ROR1 (IntAct/BioGRID) [PMID 35384245]; RPN1 (IntAct/BioGRID) [PMID 35384245]; RPN2 (IntAct/BioGRID) [PMID 35384245]; RPS6KA2 (BioGRID) [PMID 31678930]; SCFD1 (IntAct/BioGRID) [PMID 35384245]; SDF2L1 (BioGRID) [PMID 33961781]; SEC23A (IntAct/BioGRID) [PMID 35384245]; SEC23B (IntAct/BioGRID) [PMID 35384245]; SEC24A (IntAct/BioGRID) [PMID 35384245]; SEC24B (IntAct/BioGRID) [PMID 35384245]; SEC61A1 (IntAct/BioGRID) [PMID 35384245]; SEC62 (BioGRID) [PMID 32788342]; SEPTIN8 (IntAct/BioGRID) [PMID 35384245]; SFN (IntAct/BioGRID) [PMID 36931259]; SFTPC (BioGRID) [PMID 33961781]; SH3PXD2B (IntAct/BioGRID) [PMID 35384245]; SLC22A9 (BioGRID) [PMID 33961781]; SLC25A1 (IntAct/BioGRID) [PMID 35384245]; SLC39A7 (IntAct/BioGRID) [PMID 35384245]; SLURP1 (BioGRID) [PMID 33961781].
ROR2 interacts with SMAP1 (IntAct/BioGRID) [PMID 35384245]; SMAP2 (IntAct/BioGRID) [PMID 35384245]; SND1 (IntAct/BioGRID) [PMID 35384245]; SNTB1 (IntAct/BioGRID) [PMID 35384245]; SNTB2 (IntAct/BioGRID) [PMID 35384245]; SORBS1 (IntAct/BioGRID) [PMID 35384245]; SOX14 (IntAct/BioGRID) [PMID 32296183]; SRC (IntAct) [PMID 28065597]; SRGAP2 (IntAct/BioGRID) [PMID 35384245]; SRPRA (IntAct/BioGRID) [PMID 35384245]; STIM1 (IntAct/BioGRID) [PMID 35384245]; STIM2 (IntAct/BioGRID) [PMID 35384245]; STOX1 (IntAct/BioGRID) [PMID 32296183]; STT3B (IntAct/BioGRID) [PMID 35384245]; STX4 (BioGRID) [PMID 34079125]; STX6 (BioGRID) [PMID 34079125]; STX7 (BioGRID) [PMID 34079125]; STYX (IntAct/BioGRID) [PMID 28065597]; TAB1 (IntAct/BioGRID) [PMID 28065597, 35384245]; TAB2 (IntAct/BioGRID) [PMID 35384245]; TACC1 (IntAct/BioGRID) [PMID 35384245]; TANC1 (IntAct/BioGRID) [PMID 35384245]; TBC1D10B (IntAct/BioGRID) [PMID 35384245]; TENT5A (BioGRID) [PMID 32296183]; TES (IntAct/BioGRID) [PMID 35384245].
ROR2 interacts with TFAM (IntAct/BioGRID) [PMID 35384245]; TGOLN2 (BioGRID) [PMID 35696571]; TLX3 (IntAct/BioGRID) [PMID 32296183]; TMEM106A (BioGRID) [PMID 33961781]; TMEM17 (IntAct/BioGRID) [PMID 26638075]; TMEM209 (IntAct/BioGRID) [PMID 35384245]; TMEM216 (IntAct/BioGRID) [PMID 26638075]; TMT1A (BioGRID) [PMID 34079125]; TNIK (IntAct/BioGRID) [PMID 35384245]; TPTE (IntAct/BioGRID) [PMID 28065597]; TRIM13 (IntAct/BioGRID) [PMID 35384245]; TRIM9 (IntAct/BioGRID) [PMID 35384245]; TRIP6 (IntAct/BioGRID) [PMID 35384245]; TUBB6 (IntAct/BioGRID) [PMID 35384245]; UGGT1 (IntAct/BioGRID) [PMID 35384245]; UGT1A7 (BioGRID) [PMID 33961781]; UNC5B (IntAct/BioGRID) [PMID 35384245]; USP6NL (IntAct/BioGRID) [PMID 35384245]; VANGL1 (IntAct/BioGRID) [PMID 35384245]; VAPA (IntAct/BioGRID) [PMID 35384245]; VAPB (IntAct/BioGRID) [PMID 35384245]; VENTX (IntAct/BioGRID) [PMID 32296183]; WDR44 (IntAct/BioGRID) [PMID 35384245]; WDR6 (IntAct/BioGRID) [PMID 35384245]; WNT1 (BioGRID) [PMID 15388793, 18762249].
ROR2 interacts with WNT5A (HPRD) [PMID 12839624, 15388793, 18287027, 18762249]; XRN1 (IntAct/BioGRID) [PMID 35384245]; YKT6 (IntAct/BioGRID) [PMID 35384245]; YWHAB (IntAct/BioGRID) [PMID 36931259]; YWHAG (IntAct/BioGRID) [PMID 36931259]; YWHAH (IntAct/BioGRID) [PMID 36931259]; YWHAQ (IntAct/BioGRID) [PMID 36931259]; YWHAZ (IntAct/BioGRID) [PMID 36931259]; ZDHHC5 (IntAct/BioGRID) [PMID 35384245]; ZDHHC6 (IntAct/BioGRID) [PMID 35384245]; ZFPL1 (BioGRID) [PMID 34079125]; ZMYM4 (BioGRID) [PMID 25416956]; ZNF34 (BioGRID) [PMID 32296183].